vitamin D3 metabolic process
Mus musculus, Gene Ontology annotations

The chemical reactions and pathways involving vitamin D3, (3S,5Z,7E)-9,10-secocholesta-5,7,10(19)-trien-3-ol.

Identifier: GO:0070640
Synonyms: calciol metabolic process; cholecalciferol metabolic process; vitamin D3 metabolism
Parent terms: is a vitamin D metabolic process; is a secondary alcohol metabolic process
Aspect: biological process
Evidence codes: IGI genetic interaction; IMP mutant phenotype

Genes annotated directly (3):
- Enpp1 (ectonucleotide pyrophosphatase/phosphodiesterase 1): involved in, IMP (part of cellular response to sodium phosphate) PMID:28798354
- Fgfr1 (fibroblast growth factor receptor 1): acts upstream of or within, IGI with Fgfr4 PMID:24259513
- Fgfr4 (fibroblast growth factor receptor 4): acts upstream of or within, IGI with Fgfr1 PMID:24259513
